anion:cation symporter activity
Homo sapiens, Harmonizome dataset GO Molecular Function Annotations 2015

Catalysis of the transfer of a solute or solutes from one side of a membrane to the other according to the reaction: anion(out) + cation(out) = anion(in) + cation(in). (Gene Ontology, GO_0015296)

Link: http://amigo.geneontology.org/amigo/term/GO:0015296
Set type: molecular function

Genes (51):
SLC10A1, SLC10A2, SLC10A3, SLC10A4, SLC10A5, SLC10A6, SLC12A1, SLC12A2, SLC12A3, SLC12A4, SLC12A5, SLC12A6, SLC12A7, SLC12A9, SLC13A1, SLC13A2, SLC13A3, SLC13A4, SLC13A5, SLC17A2, SLC17A3, SLC17A4, SLC17A7, SLC1A1, SLC1A2,
SLC1A3, SLC1A4, SLC1A5, SLC1A6, SLC1A7, SLC20A1, SLC20A2, SLC23A1, SLC23A2, SLC34A2, SLC34A3, SLC4A10, SLC4A4, SLC4A5, SLC4A7, SLC4A8, SLC4A9, SLC5A5, SLC6A1, SLC6A11, SLC6A12, SLC6A13, SLC6A15, SLC6A5, SLC6A8,
SLC6A9
